GO term: axon extension involved in axon guidance
Species: Homo sapiens
Database: Gene Ontology annotations
Description: The long distance growth of a single cell process, that is involved in the migration of an axon growth cone, where the migration is directed to a specific target site by a combination of attractive and repulsive cues.
Identifier: GO:0048846
Parent terms: is a axon extension; part of axon guidance
Aspect: biological process
Evidence codes: IDA direct assay; IEA electronic annotation; ISS sequence or structural similarity

Genes annotated directly (8):
- SLIT2 (slit guidance ligand 2): involved in, IDA PMID:16840550; IEA
- NRP2 (neuropilin 2): involved in, ISS; IEA
- NRP1 (neuropilin 1): involved in, ISS; IEA
- SLIT3 (slit guidance ligand 3): involved in, IDA PMID:16840550; IEA
- SLIT1 (slit guidance ligand 1): involved in, IDA PMID:16840550; IEA
- SEMA3A (semaphorin 3A): involved in, ISS
- ALCAM (activated leukocyte cell adhesion molecule): involved in, ISS
- SEMA3F (semaphorin 3F): involved in, ISS; IEA
